TMEM167A
Homo sapiens, miEAA, NPInter precursor

microRNAs (19):
hsa-mir-107, hsa-mir-1260b, hsa-mir-137, hsa-mir-148a, hsa-mir-148b, hsa-mir-181c, hsa-mir-181d, hsa-mir-191, hsa-mir-206, hsa-mir-222, hsa-mir-24-1, hsa-mir-30c-1, hsa-mir-320a, hsa-mir-411, hsa-mir-421, hsa-mir-448, hsa-mir-6766, hsa-mir-6807, hsa-mir-98
